# organophosphate biosynthetic process (GO:0090407)

Organism: Danio rerio
Source: FishEnrichr library GO Biological Process 2018
Set type: genes annotated to a Gene Ontology biological process

Genes (20):
- fitm1 (fat storage inducing transmembrane protein 1)
- fitm2 (fat storage inducing transmembrane protein 2)
- gk5 (glycerol kinase 5)
- gnpat (glyceronephosphate O-acyltransferase)
- gpam (glycerol-3-phosphate acyltransferase, mitochondrial)
- gpat2 (glycerol-3-phosphate acyltransferase 2, mitochondrial)
- gphna (gephyrin a)
- gphnb (gephyrin b)
- ippk (inositol-pentakisphosphate 2-kinase)
- lpcat1 (lysophosphatidylcholine acyltransferase 1)
- mbip (MAP3K12 binding inhibitory protein 1)
- mocs2 (molybdenum cofactor synthesis 2)
- mocs3 (molybdenum cofactor synthesis 3)
- pnpo (pyridoxamine 5'-phosphate oxidase)
- ppip5k1a (diphosphoinositol pentakisphosphate kinase 1a)
- ppip5k1b (diphosphoinositol pentakisphosphate kinase 1b)
- ppip5k2 (diphosphoinositol pentakisphosphate kinase 2)
- si:ch73-21k16
- tpk1 (thiamin pyrophosphokinase 1)
- zgc:172295 (zgc:172295)
